glucuronosyl-N-acetylglucosaminyl-proteoglycan 4-alpha-N-acetylglucosaminyltransferase activity
Xenopus laevis, Gene Ontology annotations

Catalysis of the reaction: 3-O-{[(1->4)-beta-D-GlcA-(1->4)-alpha-D-GlcNAc](n)-(1->4)-beta-D-GlcA-(1->3)-beta-D-Gal-(1->3)-beta-D-Gal-(1->4)-beta-D-Xyl}-L-seryl-[protein] + UDP-N-acetyl-alpha-D-glucosamine = 3-O-{alpha-D-GlcNAc-[(1->4)-beta-D-GlcA-(1->4)-alpha-D-GlcNAc](n)-(1->4)-beta-D-GlcA-(1->3)-beta-D-Gal-(1->3)-beta-D-Gal-(1->4)-beta-D-Xyl}-L-seryl-[protein] + H+ + UDP.

Identifier: GO:0050508
Synonyms: glucuronosyl-N-acetylglucosaminyl-proteoglycan 4-a-N-acetylglucosaminyltransferase activity
Parent terms: is a acetylglucosaminyltransferase activity
Aspect: molecular function
Evidence codes: IEA electronic annotation

Genes annotated directly: enables, IEA (4):
ext1.L, ext1.S, ext2.L, ext2.S
